Organism: Mus musculus
Source: miEAA, miRTarBase mature

microRNAs (2):
- mmu-miR-136-5p
- mmu-miR-340-5p

microRNA set: Cyth3
